Chiroderma doriae: curated Gene Ontology annotations
Source: UniProt-GOA
Evidence codes: ISS sequence or structural similarity

mitochondrial inner membrane (cellular component, GO:0005743)
- MT-CYB (Cytochrome b): located in, ISS
